Organism: Mus musculus
Source: Gene Ontology annotations
Aspect: biological process
Evidence codes: IBA biological aspect of ancestor; IDA direct assay; IEA electronic annotation; IMP mutant phenotype; ISO sequence orthology; ISS sequence or structural similarity

Genes annotated directly (10):
- Cacna1h (calcium channel, voltage-dependent, T type, alpha 1H subunit): involved in, ISO
- Ccdc87 (coiled-coil domain containing 87): involved in, IMP (occurs in sperm) PMID:29733332
- Fam170b (family with sequence similarity 170, member B): involved in, IMP PMID:26179146
- Glra1 (glycine receptor, alpha 1 subunit): involved in, IEA; ISO
- Iqcf1 (IQ motif containing F1): involved in, IMP PMID:25380116; IBA
- Pla2g10 (phospholipase A2, group X): involved in, IMP PMID:20424324
- Plb1 (phospholipase B1): acts upstream of or within, IMP PMID:23943622
- Plcb1 (phospholipase C, beta 1): involved in, IMP PMID:11464583
- Prss37 (serine protease 37): involved in, ISS; IBA; IEA; ISO
- Zp3 (zona pellucida glycoprotein 3): involved in, IDA PMID:10793136; IBA; ISO

GO term: positive regulation of acrosome reaction
Any process that activates or increases the frequency, rate or extent of the acrosome reaction.
Identifier: GO:2000344
Parent terms: is a regulation of acrosome reaction; is a positive regulation of reproductive process
Regulates: positively regulates acrosome reaction
